Compound: WAY-321658
Species: Homo sapiens
Database: Probes & Drugs

Targets (5):
- KDM4E (lysine demethylase 4E): biochemical pActivity 4.55
- MAPT (microtubule associated protein tau): biochemical pActivity 4.55
- HPGD (15-hydroxyprostaglandin dehydrogenase): biochemical pActivity 4.55
- IMPA1 (inositol monophosphatase 1): biochemical pActivity 5.05
- ALDH1A1 (aldehyde dehydrogenase 1 family member A1): biochemical pActivity 4.5
